# Hepatoerythropoietic porphyria

Organism: Homo sapiens
Source: Orphanet rare diseases and associated genes

A rare form of hepatic porphyria characterized by bullous photodermatosis.

Associated genes (1):
- UROD (uroporphyrinogen decarboxylase): disease-causing germline mutation(s), PMID:24175354 PMID:21668429 PMID:17240319

Identifier: ORPHA:95159
Parent terms: is a Erythropoietic porphyria
